# ABalaaappl

Organism: Caenorhabditis elegans
Source: Alliance of Genome Resources curated wild-type expression

embryonic cell

Genes expressed here (2):
- elt-6 (Transcription factor elt-6): (Nematoda Life Stage, in situ reporter) PMID:11532911
- egl-18 (Putative transcription factor egl-18): (Nematoda Life Stage, in situ reporter) PMID:11532911

Identifier: WBbt:0006467
Parent terms: is a embryonic cell
